Gene list: Fructose and mannose metabolism
Species: Danio rerio
Database: FishEnrichr library KEGG 2019
Set type: genes taking part in a curated pathway

Genes (42):
pfkla sord hkdc1 pfkfb4b fpgt hk1 pfkfb2b gmds gmppb enosf1 khk pfkpa pfklb gfus.1 pfkfb1 tigarb hk2 tkfc fbp2 si:dkey-96f10.1 pfkfb3 gmppab aldoca akr1b1.2 aldob
pfkma fbp1b pfkpb gmppaa tpi1b pfkmb fbp1a mpi pfkfb4a tigara fcsk tpi1a pmm2 aldocb aldoaa pfkfb2a aldoab
